Faba bean necrotic yellows virus (isolate SV292-88): curated Gene Ontology annotations
Source: UniProt-GOA
Evidence codes: IDA direct assay

nucleotidyltransferase activity (molecular function, GO:0016779)
- DNA-R (Master replication protein): enables, IDA PMID:10559333
